nuclear origin of replication recognition complex
Homo sapiens, miEAA, miRPathDB GO Cellular component mature

microRNAs (5):
hsa-miR-1-3p, hsa-miR-100-5p, hsa-miR-145-5p, hsa-miR-5009-5p, hsa-miR-8058
